# DNA-binding transcription factor binding

Organism: Xenopus laevis
Source: Gene Ontology annotations
Aspect: molecular function
Evidence codes: IEA electronic annotation; IPI physical interaction; ISS sequence or structural similarity

Binding to a DNA-binding transcription factor, a protein that interacts with a specific DNA sequence (sometimes referred to as a motif) within the regulatory region of a gene to modulate transcription.

Genes annotated directly (14):
- nlk.2.S (nemo-like kinase, gene 2 S homeolog): enables, IPI with mef2a.L PMID:17785444
- pou5f3.3.L (POU class 5 homeobox 3, gene 3 L homeolog): enables, IPI with tcf7l1.L PMID:17541407; IPI with vegt.L PMID:17541407; IEA
- pou5f3.2.L (POU class 5 homeobox 3, gene 2 L homeolog): enables, IPI with tcf7l1.L PMID:17541407; IPI with gtf2ird1.S PMID:18922797; IPI with UniProtKB:O75593 PMID:18922797; IEA
- pou5f3.L (POU class 5 homeobox 3, gene 1 L homeolog): enables, IPI with tcf7l1.L PMID:17541407; IPI with vegt.L PMID:17541407; IEA
- tcf7l1.L (transcription factor 7 like 1 L homeolog): enables, IPI with pou5f3.L PMID:17541407; IPI with UniProtKB:P20263 PMID:17541407; IPI with vegt.L PMID:17541407; IPI with pou5f3.2.L PMID:17541407
- mdfic.S (MyoD family inhibitor domain containing S homeolog): enables, IPI with tcf7l1.L PMID:11238923
- nbn.L (nibrin L homeolog): enables, ISS
- zyx.S (zyxin S homeolog): enables, IPI with hesx1.L PMID:18297730
- rlim.L (ring finger protein, LIM domain interacting L homeolog): enables, ISS
- zmynd8.S (zinc finger, MYND-type containing 8 S homeolog): enables, IPI with rcor2.L PMID:20331974
- rcor2.L (REST corepressor 2 L homeolog): enables, IPI with zmynd8.S PMID:20331974
- vegt.L (vegt protein L homeolog): enables, IPI with pou5f3.L PMID:17541407; IPI with tcf7l1.L PMID:17541407; IPI with pou5f3.2.L PMID:17541407
- gtf2ird1.S (GTF2I repeat domain containing 1 S homeolog): enables, IPI with pou5f3.2.L PMID:18922797
- rlim.S (ring finger protein, LIM domain interacting S homeolog): enables, IPI with lhx1.L PMID:12874135; IPI with lhx3.L PMID:12874135; IPI with lhx5.S PMID:12874135

Genes annotated directly: enables, IEA (12):
- crebbp.L (CREB binding protein L homeolog)
- crebbp.S (CREB binding protein S homeolog)
- ep300.L (E1A binding protein p300 L homeolog)
- ep300.S (E1A binding protein p300 S homeolog)
- hdac1.L (histone deacetylase 1 L homeolog)
- hdac1.S (histone deacetylase 1 S homeolog)
- hdac2.L (histone deacetylase 2 L homeolog)
- hdac2.S (histone deacetylase 2 S homeolog)
- pou5f3.2.S (POU class 5 homeobox 3, gene 2 S homeolog)
- pou5f3.3.S (POU class 5 homeobox 3, gene 3 S homeolog)
- pou5f3.S (POU class 5 homeobox 3, gene 1 S homeolog)
- smad2.L (SMAD family member 2 L homeolog)

Further genes annotated to more specific terms (47):
- mix1.S (Mix paired homeobox S homeolog)
- id2.L (inhibitor of DNA binding 2 L homeolog)
- crtc3.L (CREB regulated transcription coactivator 3 L homeolog)
- mlx.S (MLX, MAX dimerization protein S homeolog)
- kdm1a.L (lysine (K)-specific demethylase 1A L homeolog)
- thra.L (thyroid hormone receptor alpha L homeolog)
- hes2.L (hes family bHLH transcription factor 2 L homeolog)
- id2.S (inhibitor of DNA binding 2 S homeolog)
- hes1.L (hes family bHLH transcription factor 1 L homeolog)
- tbxt.S (T-box transcription factor T S homeolog)
- sin3a.L (SIN3 transcription regulator family member A L homeolog)
- rxra.L (retinoid X receptor alpha L homeolog)
- id3.S (inhibitor of DNA binding 3, HLH protein S homeolog)
- nsd1.L (nuclear receptor binding SET domain protein 1 L homeolog)
- hes4.S (hes family bHLH transcription factor 4 S homeolog)
- id4.L (inhibitor of DNA binding 4, HLH protein L homeolog)
- mlx.L (MLX, MAX dimerization protein L homeolog)
- ncoa1.L (nuclear receptor coactivator 1 L homeolog)
- sin3a.S (SIN3 transcription regulator family member A S homeolog)
- ncoa2.L (nuclear receptor coactivator 2 L homeolog)
- rxrb.S (retinoid X receptor beta S homeolog)
- id3.L (inhibitor of DNA binding 3, HLH protein L homeolog)
- ncoa1.S (nuclear receptor coactivator 1 S homeolog)
- zfpm1.S (zinc finger protein, FOG family member 1 S homeolog)
- rxrg.L (retinoid X receptor gamma L homeolog)
- crtc3.S (CREB regulated transcription coactivator 3 S homeolog)
- ppargc1a.S (PPARG coactivator 1 alpha S homeolog)
- ncoa3.S (nuclear receptor coactivator 3 S homeolog)
- ppargc1a.L (PPARG coactivator 1 alpha L homeolog)
- nsd1.S (nuclear receptor binding SET domain protein 1 S homeolog)
- zfpm2.L (zinc finger protein, FOG family member 2 L homeolog)
- nsd2.L (nuclear receptor binding SET domain protein 2 L homeolog)
- wwp2.L (WW domain containing E3 ubiquitin protein ligase 2 L homeolog)
- crtc1.S (CREB regulated transcription coactivator 1 S homeolog)
- prmt2.L (protein arginine methyltransferase 2 L homeolog)
- birc5.L (baculoviral IAP repeat containing 5 L homeolog)
- crtc2.S (CREB regulated transcription coactivator 2 S homeolog)
- hes1.S (hes family bHLH transcription factor 1 S homeolog)
- foxh1.L (forkhead box H1 L homeolog)
- rxrb.L (retinoid X receptor beta L homeolog)
- hey1.S (hes related family bHLH transcription factor with YRPW motif 1 S homeolog)
- rxra.S (retinoid X receptor alpha S homeolog)
- ncoa2.S (nuclear receptor coactivator 2 S homeolog)
- zfpm1.L (zinc finger protein, FOG family member 1 L homeolog)
- thra.S (thyroid hormone receptor alpha S homeolog)
- tcf3.L (transcription factor 3 L homeolog)
- crtc1.L (CREB regulated transcription coactivator 1 L homeolog)

Identifier: GO:0140297
Parent terms: is a transcription factor binding
Child terms with annotated genes: cAMP response element binding protein binding (5); bHLH transcription factor binding (12); RNA polymerase II-specific DNA-binding transcription factor binding (33)
